GO term: actin filament branching
Species: Candidozyma auris
Database: Gene Ontology annotations
Description: The formation of daughter actin filament branches at an angle on the sides of preexisting mother filaments.
Identifier: GO:0090135
Parent terms: is a actin filament organization
Aspect: biological process
Evidence codes: IEA electronic annotation

Genes annotated directly (1):
- B9J08_000561: acts upstream of or within, IEA
